Gene list: MP_ABNORMAL_TRABECULAR_BONE_MORPHOLOGY
Species: Mus musculus
Database: MSigDB 2026.2.Mm, Mammalian Phenotype Ontology
Description: any structural anomaly of bone that has a lattice-like or spongy structure; it is highly vascular and contains intercommunicating spaces filled with bone marrow
Exact source: MP:0000130

Members (288):
Sqstm1 Acp5 Sfrp4 Sh3bp2 Mecom Il10 Tob2 Plxna1 Adamtsl2 Siglec15 Lgals3 Plekhm1 Prkar1a Vcp Chad Runx2 Aktip Tead3 Ccn2 Bmncr Slc39a14 Sfrp1 Hivep3 Lbr Mmp9
Slc10a7 Ghr Npffr2 Ackr1 Mcph1 Lmna Tmem64 Csf1r Itgb3 Gt(ROSA)26Sor Zbtb40 P3h4 Ptpre Naca Tcirg1 Prkd3 Cst5 Idua Alpl Mtnr1a Tmem18 Ebf2 Ctsk Egr1 Tm4sf19
Mir338 Tnfrsf11b Slc34a1 Suco Npy2r Hcst Stim1 Gcm2 Prdm5 Tyrobp Dpp3 Tmem178 Sgpl1 Tnf Acbd5 Gsk3b Gpr55 Col11a1 Msx2 Prkaca Slc5a2 Atp6v1h Pyy Gab2 Lrp4
Ostm1 Dmd Jdp2 Mmp13 Igf1 Il11 Dmp1 Rin3 Satb2 Kitl Id1 Dll3 Pthlh Pcolce Mir188 Tmem263 Spry2 Il6 Pdk4 Socs2 Twsg1 Gnptab Cyp19a1 Atf4 Cisd2
Klf10 Ppib Ano5 Il20ra Notch2 Jak1 Ocln Selenow Nos1 Son Apoe Npr2 Idh2 Fig4 Zdhhc13 Mfap2 Ager Nppc Plcg2 Ihh Gulp1 F2r Clec11a Rab33b Fam20c
Bmp3 Gna11 Postn Il6st Slc5a1 Ank Cdc25a Ccr2 Cd68 Inpp4b Cthrc1 Phex Eif4e3 Snx10 Pls3 Fos Tars3 Vdr Clec2d Mmp14 Col1a1 Nlrp3 Inpp5d Zfp467 Runx3
Prrx1 Pgr Mbtps2 Tnfrsf11a Mir185 Slc24a3 Mmp2 Gas5 Hfe Cav1 Slc39a13 Adipoq Sparc Ifngr1 Papss2 Cldn18 Mgp Abcb4 Ctsl Enpp1 Lrrk1 Nos3 Serpinf1 Fndc5 Qrfpr
Notch3 Clcn7 Sost Nfe2 Creb3l1 Fzd9 Pkd1 Ncor2 Calca Tent5a Zmpste24 Fgfr3 Cebpb P3h1 Ly6a Phospho1 Lrp5 Tle4 Ighm Cd40lg Npr3 Sostdc1 Ano6 Cd47 Tnfsf14
Pparg Evc2 Csf1 Ibsp Bbln Sbno2 Fgfr2 Src Terc Rassf2 Ccdc154 Nos2 Tmem119 Nbr1 Ccn3 Galnt3 Acp2 Wdr4 Esrra Rps6ka3 Fgf23 Mia3 Cd40 Gulo Isg15
Smurf1 Hgs Irak3 Thra Dcstamp Bgn Xylt1 Galc Igf2 Tob1 Tnni2 Smpd3 Itln1 Fbn1 Spon1 Col2a1 Ebf1 Cxxc5 Cnot3 Farp2 Cnmd Ltbp3 Agtr2 Akr1a1 Ror2
Wwox Scube2 Itgb2 Irs1 Pcdh7 Gata1 Chsy1 Abhd5 Acan Pth Mitf Hspg2 Col1a2 Ciita Tshr Stat1 Thrb Crtap Kl Pax8 Trpv5 Fblim1 Htra1 Foxn1 Spp1
Casp3 Gpr65 Mepe Ifitm5 Iapp Enam Ostf1 Pdia3 Ptpn2 Col10a1 Tnfsf11 Nfkb2 Nfix
